microRNA set: TAB3
Species: Homo sapiens
Database: miEAA, miRTarBase mature

microRNAs (17):
hsa-miR-342-3p, hsa-miR-1199-5p, hsa-miR-30a-5p, hsa-miR-1252-5p, hsa-miR-188-5p, hsa-miR-512-5p, hsa-miR-892b, hsa-miR-5581-3p, hsa-miR-6872-3p, hsa-miR-23b-3p, hsa-miR-192-3p, hsa-miR-610, hsa-miR-195-5p, hsa-miR-6751-3p, hsa-miR-4303, hsa-miR-1255b-2-3p, hsa-miR-181a-5p
